Disease: pheochromocytoma/paraganglioma syndrome 6
Species: Xenopus tropicalis
Database: Alliance of Genome Resources disease annotations
Description: A paraganglioma characterized by the development of neuroendocrine neoplasms, known as paragangliomas that has material_basis_in heterozygous mutation in the SLC25A11 gene on chromosome 17p13.
Identifier: DOID:0061221
Synonyms: Paragangliomas 6; PGL6; PPGL6; SLC25A11-RELATED CONDITION
Parent terms: is a Hereditary Paraganglioma-Pheochromocytoma Syndromes
Evidence codes: IEA electronic annotation

Associated genes (1):
- slc25a11 (solute carrier family 25 member 11): implicated via orthology, IEA based on SLC25A11 (Hsa)
